Set: regulation of neuroblast proliferation
Species: Homo sapiens
Database: Harmonizome dataset GO Biological Process Annotations 2023
Description: Any process that modulates the frequency, rate or extent of neuroblast proliferation. (Gene Ontology, GO_1902692)
Link: http://amigo.geneontology.org/amigo/term/GO_1902692
Set type: biological process
Association: gene-biological process associations from curated gene annotations
Measurement: association by literature curation

Genes (25):
DISC1, CX3CR1, FZD3, CX3CL1, DRD2, LRRK2, TAFA1, HAPLN3, BCAN, TAFA3, HAPLN2, SIX3, HAPLN1, DCT, ZNF335, VCAN, PTN, NCAN, KDM1A, HAPLN4, VEGFA, NF1, CTNNB1, ACAN, SMARCD3
